SUB1 (SUB1 regulator of transcription)
Homo sapiens, RegNetwork

Targets (12):
ADAP1, CSNK2A1, CSTF2, EP300, GTF2A1L, HNF4A, HSF1, PCNA, POU2AF1, SUB1, TAF1, TBP
